Phenotype: Severely decreased neutrophil count
Species: Homo sapiens
Database: Human Phenotype Ontology gene annotations
Description: Severe decrease in circulating neutrophils, usually characterized as fewer than 500 neutrophils per microlitre.
Identifier: HP:0025826
Parent terms: is a Decreased total neutrophil count

Genes with this phenotype in their diseases (1):
- AK2 (adenylate kinase 2): reticular dysgenesis (OMIM:267500, 7/7)
